# desmosome organization

Organism: Homo sapiens
Source: miEAA, miRPathDB GO Biological process mature

microRNAs (2):
- hsa-miR-203a-3p
- hsa-miR-9-5p
